GO term: thioesterase binding
Species: Macaca mulatta
Database: Gene Ontology annotations
Description: Binding to a thioesterase.
Identifier: GO:0031996
Synonyms: thiolesterase binding
Parent terms: is a enzyme binding
Aspect: molecular function
Evidence codes: IEA electronic annotation

Genes annotated directly: enables, IEA (9):
- TRAF2 (TNF receptor associated factor 2)
- ARF6 (ADP ribosylation factor 6)
- HAUS7 (HAUS augmin like complex subunit 7)
- TRAF4 (TNF receptor associated factor 4)
- TRAF3 (TNF receptor associated factor 3)
- TRAF1 (TNF receptor associated factor 1)
- ADRA2A (adrenoceptor alpha 2A)
- CDC42 (cell division cycle 42)
- TRAF5 (TNF receptor associated factor 5)
